Phenotype: angiogenic sprout
Species: Danio rerio
Database: ZFIN single-gene phenotypes, by affected structure or process
Description: Portion of vessel wall that extends to form a new blood vessel.
Identifier: ZFA:0005604
Parent terms: is a vascular sprouts
Child terms with annotated genes: interrenal  angiogenic sprout (5)
Aspect: zebrafish anatomy

Genes whose perturbation gives this phenotype (17):
- vegfab (vascular endothelial growth factor Ab): (decreased amount) vegfab<bns92/bns92>; ci1Tg ZDB-PUB-170901-9
- apln (apelin): (decreased length) apln<mu267/mu267>; y1Tg ZDB-PUB-201002-107
- hif1an (hypoxia inducible factor 1 subunit alpha inhibitor): (mislocalised) s843Tg + MO1-hif1an ZDB-PUB-141028-1
- aplnrb (apelin receptor b): (decreased length) WT + MO1-aplnrb ZDB-PUB-201002-107; (decreased length) aplnrb<mu281/mu281>; y1Tg ZDB-PUB-201002-107
- dll4 (delta like canonical Notch ligand 4): (increased length) bns157Tg + MO4-dll4 ZDB-PUB-201002-107
- rnf213a (ring finger protein 213a): (endothelial cell morphology) rnf213a<zf1060/zf1060> ZDB-PUB-160430-9
- loxl2a (lysyl oxidase like 2a): (decreased amount) y1Tg + MO1-loxl2a ZDB-PUB-110816-15
- fars2 (phenylalanyl-tRNA synthetase 2, mitochondrial): (decreased amount) y1Tg + MO1-fars2 ZDB-PUB-210922-11; (decreased amount) y1Tg + MO2-fars2 ZDB-PUB-210922-11
- notch1b (notch receptor 1b): (increased amount) notch1b<zf2046/zf2046>; hu4624Tg; nz101Tg + MO2-notch1b ZDB-PUB-170618-20
- vegfaa (vascular endothelial growth factor Aa): (absent) WT + MO1-vegfaa ZDB-PUB-020306-5; (physical object quality) s843Tg + MO1-vegfaa ZDB-PUB-120822-27
- uqcrb (ubiquinol-cytochrome c reductase binding protein): (decreased amount) y1Tg + MO1-uqcrb ZDB-PUB-130313-13; (decreased length) y1Tg + MO1-uqcrb ZDB-PUB-130313-13
- plxnd1 (plexin D1): (increased amount) plxnd1<fov01b/fov01b>; y1Tg ZDB-PUB-110914-4
- flt1 (fms related receptor tyrosine kinase 1): (mislocalised) flt1<bns29/bns29>; ci1Tg ZDB-PUB-170901-9
- snord118a: (decreased amount) snord118a<ue501/ue501>; s843Tg ZDB-PUB-200504-2
- mir30a (microRNA 30a): (decreased length) s896Tg; y7Tg + MO1-mir30a ZDB-PUB-130710-115
- etsrp (ETS1-related protein): (mislocalised) s843Tg + MO2-etsrp ZDB-PUB-190407-5
- peak1 (pseudopodium-enriched atypical kinase 1): (disorganized) y1Tg + MO1-peak1 ZDB-PUB-180607-5

Further genes annotated to more specific terms (5):
tnnt2a, fn1a, klf2a, itga5, mmp2
